Organism: Mus musculus
Source: miEAA, miRPathDB GO Biological process mature

microRNAs (1):
- mmu-miR-2861

microRNA set: regulation of myotube differentiation
